Organism: Homo sapiens
Source: MSigDB 2026.2.Hs, GO cellular component

Members (10):
PIK3C3, UVRAG, PIK3R4, BECN1, RB1CC1, ULK1, BECN2, ATG13, ATG14, NRBF2

Gene set: GOCC_PHOSPHATIDYLINOSITOL_3_KINASE_COMPLEX_CLASS_III
phosphatidylinositol 3-kinase complex, class III
Exact source: GO:0035032
